Organism: Saccharomyces cerevisiae S288C
Source: Saccharomyces Genome Database phenotype annotations

Genes whose perturbation gives this phenotype (1):
- UCC1 (Ucc1p): null, classical genetics, W303-1a pdr5::HPH PMID:25982115

Phenotype: utilization of carbon source: absent (propionate)
Parent terms: is a utilization of carbon source: absent
